# GO0060076 excitatory synapse

Organism: Rattus norvegicus
Source: miEAA, miRWalk GO mature

microRNAs (3):
- rno-miR-494-3p
- rno-miR-327
- rno-miR-7a-5p
